# Congenital Dislocation Of Radial Head

Organism: Homo sapiens
Source: Harmonizome dataset DisGeNET Gene-Disease Associations
Set type: disease
Association: gene-disease associations curated from genetic association studies
Measurement: genetic association by data aggregation from genome-wide association and other genetic association studies

Genes (26):
- EXOC6B (exocyst complex component 6B)
- KIF22 (kinesin family member 22)
- CREBBP (CREB binding lysine acetyltransferase)
- TBL1XR1 (TBL1X/Y related 1)
- MAP3K7 (mitogen-activated protein kinase kinase kinase 7)
- EP300 (EP300 lysine acetyltransferase)
- CD96 (CD96 molecule)
- USH2A (usherin)
- PRKAR1A (protein kinase cAMP-dependent type I regulatory subunit alpha)
- GSC (goosecoid homeobox)
- NIPBL (NIPBL cohesin loading factor)
- FZD2 (frizzled class receptor 2)
- ARID1B (AT-rich interaction domain 1B)
- CHRNG (cholinergic receptor nicotinic gamma subunit)
- DONSON (DNA replication fork stabilization factor DONSON)
- EXTL3 (exostosin like glycosyltransferase 3)
- SCARF2 (scavenger receptor class F member 2)
- FLNA (filamin A)
- TBX15 (T-box transcription factor 15)
- B3GALT6 (beta-1,3-galactosyltransferase 6)
- ATR (ATR checkpoint kinase)
- NOG (noggin)
- ERCC1 (ERCC excision repair 1, endonuclease non-catalytic subunit)
- ASXL1 (ASXL transcriptional regulator 1)
- NOTCH2 (notch receptor 2)
- COL27A1 (collagen type XXVII alpha 1 chain)

Link: https://www.disgenet.org/browser/0/1/0/C0265563
